Disease: Bardet-Biedl syndrome 1
Species: Homo sapiens
Database: Rat Genome Database disease ontology annotations
Description: A Bardet-Biedl syndrome that has material basis in homozygous mutation in the BBS1 gene on chromosome 11q13.
Identifier: DOID:0110123
Synonyms: Bardet-Biedl syndrome type 1; BBS1; BBS1-RELATED CILIOPATHY; BBS1-RELATED CONDITION
Parent terms: is a Bardet-Biedl syndrome
Child terms with annotated genes: Bardet-Biedl Syndrome 1/2, Digenic (1)
Evidence codes: EXP inferred from experiment; IAGP association of genotype and phenotype; ISO sequence orthology; ISS sequence or structural similarity

Genes annotated directly (11):
- ARL6 (ARF like GTPase 6): EXP from CTD; IAGP from OMIM; IAGP from ClinVar PMID:15258860; 2 more
- BBS1 (Bardet-Biedl syndrome 1): EXP from CTD; IAGP from ClinVar; IAGP from OMIM; 13 more
- BBS10 (Bardet-Biedl syndrome 10): IAGP from ClinVar PMID:25741868
- BBS12 (Bardet-Biedl syndrome 12): IAGP from ClinVar; IAGP from ClinVar PMID:20498079; IAGP from ClinVar PMID:22025579; 1 more
- BBS2 (Bardet-Biedl syndrome 2): IAGP from ClinVar; IAGP from ClinVar PMID:21642631; IAGP from ClinVar PMID:25741868
- BBS4 (Bardet-Biedl syndrome 4): IAGP from ClinVar PMID:20177705; IAGP from ClinVar PMID:25741868; IAGP from ClinVar PMID:28492532
- BBS9 (Bardet-Biedl syndrome 9): IAGP from ClinVar PMID:23757202; IAGP from ClinVar PMID:25741868
- CCDC28B (coiled-coil domain containing 28B): EXP from CTD; IAGP from OMIM; IAGP from ClinVar PMID:25741868
- MKKS (MKKS centrosomal shuttling protein): IAGP from ClinVar
- STX3 (syntaxin 3): ISO PMID:26216965
- STXBP1 (syntaxin binding protein 1): ISO PMID:26216965
